# muscle cell of abdominal 7 ventral oblique muscle 1

Organism: Drosophila melanogaster
Source: Alliance of Genome Resources curated wild-type expression

Any muscle cell (FBbt:00005074) that is part of some abdominal 7 ventral oblique muscle 1 (FBbt:00058730).

Genes expressed here (1):
- mtSSB (mitochondrial single stranded DNA-binding protein): (larval stage, protein expression) PMID:1460464

Identifier: FBbt:00000927
Synonyms: A7 VO1 cell
Parent terms: is a muscle cell of A1-7 ventral oblique muscle 1; is a abdominal 7 ventral oblique muscle cell; part of abdominal 7 ventral oblique muscle 1
